PMC6260684-12920 2018 427 MOESM1 ESM.docx-3-HCK HCK
Homo sapiens, Enrichr library Rummagene kinases

Study: PMC6260684
Set type: gene sets mined from supplementary tables of open-access papers
Resource: https://rummagene.com/

Genes (14):
- ADM (adrenomedullin)
- ANXA3 (annexin A3)
- CTSD (cathepsin D)
- EIF3D (eukaryotic translation initiation factor 3 subunit D)
- GPAT3 (glycerol-3-phosphate acyltransferase 3)
- MBOAT1 (membrane bound glycerophospholipid O-acyltransferase 1)
- MRPS5 (mitochondrial ribosomal protein S5)
- NCALD (neurocalcin delta)
- NR2C2AP (nuclear receptor 2C2 associated protein)
- PAFAH2 (platelet activating factor acetylhydrolase 2)
- PLEKHG4 (pleckstrin homology and RhoGEF domain containing G4)
- SLC16A3 (solute carrier family 16 member 3)
- UBL4A (ubiquitin like 4A)
- ZYX (zyxin)
